regulation of cellular protein metabolic process (GO:0032268)
Saccharomyces cerevisiae, YeastEnrichr library GO Biological Process 2018

Set type: genes annotated to a Gene Ontology biological process

Genes (10):
- AEP1 (Aep1p)
- CDC123 (cell proliferation protein CDC123)
- MTQ2 (S-adenosylmethionine-dependent methyltransferase)
- PPH21 (phosphoprotein phosphatase 2A catalytic subunit PPH21)
- PPH22 (phosphoprotein phosphatase 2A catalytic subunit PPH22)
- PUF6 (Puf6p)
- SLF1 (Slf1p)
- SLH1 (RNA helicase)
- TPD3 (protein phosphatase 2A structural subunit TPD3)
- YOR302W (uncharacterized protein)
